congenital afibrinogenemia
Mus musculus, Rat Genome Database disease ontology annotations

A blood coagulation disease that is characterized by an impaired blood clotting resulting from a lack deficiency of a the fibrinogen protein (coagulation factor I).

Identifier: DOID:2236
Synonyms: afibrinogenemia; AFIBRINOGENEMIA, CONGENITAL; afibrinogenemias; Congenital Afibrinogenaemia; Congenital Afibrinogenaemias; Congenital Afibrinogenemias
Parent terms: is a autosomal recessive disease; is a physical disorder; is a hemorrhagic disease; is a Inherited Blood Coagulation Disease; is a Coagulation Protein Disorders
Child terms with annotated genes: Congenital Dysfibrinogenemia (3)
Evidence codes: IAGP association of genotype and phenotype; ISO sequence orthology

Genes annotated directly (5):
- Abcb11 (ATP-binding cassette, sub-family B member 11): ISO from CTD PMID:22120137
- Cfi (complement component factor i): ISO from ClinVar PMID:15917334
- Fga (fibrinogen alpha chain): ISO from OMIM; ISO from CTD PMID:10602365; ISO from ClinVar PMID:10602365; 3 more
- Fgb (fibrinogen beta chain): ISO from CTD; ISO from OMIM; ISO from ClinVar PMID:10688828; 1 more
- Fgg (fibrinogen gamma chain): IAGP from MouseDO; ISO from CTD; ISO from OMIM; 5 more
